Organism: Drosophila melanogaster
Source: Gene Ontology annotations
Aspect: molecular function
Evidence codes: IBA biological aspect of ancestor; IEA electronic annotation; IMP mutant phenotype; ISS sequence or structural similarity

Genes annotated directly (3):
- PIP4K (Phosphatidylinositol 5-phosphate 4-kinase): enables, IEA
- PIP5K59B: enables, IEA; ISS; IBA
- sktl (skittles): enables, IMP PMID:18948416; IMP PMID:24768049; IEA; IBA

GO term: 1-phosphatidylinositol-4-phosphate 5-kinase activity
Catalysis of the reaction: a 1-phosphatidyl-1D-myo-inositol 4-phosphate + ATP = a 1-phosphatidyl-1D-myo-inositol 4,5-bisphosphate + ADP + H+.
Identifier: GO:0016308
Synonyms: PIP5K
Parent terms: is a phosphatidylinositol kinase activity
